Primary motor area, Layer 2/3
Mus musculus (genes given as human orthologs), Harmonizome dataset Allen Brain Atlas Adult Mouse Brain Tissue Gene Expression Profiles

Set type: tissue
Association: gene-tissue associations by differential expression of gene across tissues
Measurement: gene expression by in situ hybridization

High expression (802):
KLK5, METTL3, IMP3, NUDT3, CDK8, ACSM3, INPP5D, PAK5, HES5, ATL2, BNIP5, TSN, HSPA2, STK38, GABRA1, PCSK2, ATOH8, EMC4, PPP1R21, UNC50, DYNC1H1, ARL6IP5, VCP, ARFIP1, TRAK2,
EIF3C, PAK1, BORCS6, RANBP3, HNRNPU, SOAT2, ZNF507, MFAP1, DPY19L1, CAMSAP2, OXSM, TECPR2, DCTN3, BMF, SUPT6H, STAP1, MRPS17, TMEM42, UBE4B, RBM5, VGLL4, ATG9A, WDR48, ATRX, CHRM3,
EIF2B1, CKAP5, WDR12, CTNND2, ARFGAP2, EXTL1, TMEM151A, DNASE1L2, SUMO1, TXN2, OPCML, PCID2, BOLA1, IPO7, NDRG3, ZBTB45, CTU1, GGA1, RELCH, NT5C, LIN7B, UBE2G1, UXS1, CASC3, KATNAL1,
CABIN1, POLB, NCDN, RAB6A, STAT4, BMP1, DCAF12L2, SRPK2, RNF4, MEDAG, MAN1C1, PRKCB, MRPL40, C2orf69, LRRC4C, CHMP4C, MAN1A2, GOLGA2, FAM131B, SGSM3, CCIN, ARIH2, ZNF239, AKNAD1, ATP8B2,
GNRHR, DPP3, SLC44A3, XAB2, DNAJC8, CDC27, SRSF6, GATAD2B, TAF2, CCK, RAB1A, IL18, OLFM2, CSTF3, CAPN5, HPGDS, VPS26C, PPP1R37, RASSF3, RBM7, TPPP, SORBS2, STK25, SELENOK, CEBPE,
SNRNP35, EGLN1, GADD45A, TCEAL9, KAT2A, FSCN1, VIRMA, DACT2, BCAS2, MPRIP, LRRC57, G2E3, C5orf34, FKBP15, RAB11FIP2, SV2B, TOR1AIP2, RAPH1, HERC3, ZFAND4, DPF1, YWHAH, TXNDC2, PSMD2, ABHD14A,
PSMB3, RNF146, STARD8, ZGPAT, TTLL11, KCNV1, IRF2BPL, DHH, ARPP19, DLGAP3, UBE2B, PITX1, PROCR, SORL1, LRRC41, XPO5, GNL2, SH3BGRL3, MBD1, BOD1, PACS1, TMEM38A, DLGAP2, APBB3, CYRIB,
TGFBR3, TMEM81, DPY30, ZNF25, MDH1, RPAP3, SNW1, DYM, UTP14A, FCER2, DTWD1, KCNB1, CCT5, BMX, RAB3GAP2, KLF12, STARD3, VAPA, SFXN3, SBNO1, FBXO22, FGFR1OP2, AMMECR1L, TMEM14A, CHMP7,
CCDC9, RBM34, MAP6, TRUB2, RNMT, CCNT1, RALGAPA1, FXYD7, OPN1SW, UTP25, DENND4A, PREX1, CFAP36, RBP2, GAPVD1, COMMD3, TRIM2, EFHD2, FAM110D, VPS50, KRT77, PLA2G4E, YTHDF1, MYO9A, SACK1G,
IGFN1, RNF103, UBE2C, CELF3, TLNRD1, ZFAND1, TIMM29, HAO2, CACNB1, TNFRSF11A, TADA1, NAPA, TG, MRAS, DNAJC13, BIRC6, RNF214, TM4SF5, CORO1B, TTC23, SLC35G6, CHRND, ARNT2, TPR, SEPHS2,
PPM1K, C10orf90, DCTN6, TPRG1L, FOXS1, POLR3G, ZNF76, JDP2, IFRD1, NOL4, NME7, FAM228A, DPPA5, PCDHB4, PAPOLB, SPPL2C, PRKCSH, SPIN1, RAPGEF1, MLLT3, EVC2, RAB5A, CNOT7, C11orf68, ZNF771,
HEG1, CELSR2, TRIM44, R3HDM4, CTDP1, ATP6V1B2, SUSD4, TSPAN5, MAT2B, DUSP18, TMEM45A, PADI3, TMEM116, CWC27, MTIF3, ANKRD34A, CUL9, ADAP1, HCFC2, TIPE2, EVC, CELA2A, WWC1, PCLO, RPF2,
IGFBP6, TRIM11, CYB5D1, WHR1, ASIC4, GNB1, NKAPL, CTDNEP1, CYP11A1, BRK1, RRAGD, GPR158, SHISA5, RTL6, CDCA8, PHF12, CCR9, PGM2L1, RAB17, IL1RAPL2, TUBGCP6, FADD, ZNF12, PNISR, GLT8D2,
ARID4A, CDC26, CFAP91, CUX2, RAD51, PPIC, LAMP5, EXT2, RXYLT1, TMED6, AGAP2, MBNL3, MAPK4, FRS2, PEBP1, AQP2, LMTK2, CACNG2, SMARCC2, ENSA, AP4S1, ICA1, CHKA, QTMAN, DMTN,
PDZRN3, POLDIP2, POLR2G, CACNG3, SETD2, DNAJA2, MFSD11, CLPS, KLHDC1, PRM3, FUT1, ZDHHC8, NECTIN3, EP300, OIP5, PPP2R5E, CRY2, TEP1, NCOR2, POMK, ST6GAL2, ANGEL1, ZNF148, PRSS36, CXCL17,
PDHB, SLC9A9, OSGEP, TMEM11, PROKR1, KLHL2, PDCD4, SAE1, VPS8, TGM4, CDC40, ZFP37, CEACAM19, MYRIP, ACTR2, TMEM120B, JSRP1, DEFB116, NRN1L, SNUPN, PLD4, FAM216A, CCDC88A, MIDN, TBL1XR1,
REG1A, ALOXE3, WASF2, NNMT, RGS4, ACVR1C, JMJD4, APLP2, ZBTB18, AK1, POP5, MELK, HKDC1, XRCC4, CDK10, SKAP1, OOSP2, GRIA3, TLCD3A, LOC102723545, KLF10, DPH2, SHROOM2, WDR26, ARHGAP32,
DBX2, KIAA0319, KLC1, SOX30, RBBP4, CTSK, DR1, OLFM1, MYLK3, HHIPL1, GADD45B, ZDHHC24, LIMCH1, CAMP, SEPTIN6, SNX13, CDC42SE2, FAM171A2, SHANK2, POP1, ZC3H18, PRADC1, VPS45, SEL1L3, IGSF8,
ATXN3, TMEM196, ARFGEF3, DLGAP1, TOP1, DNAJC14, SIRPA, SLC30A4, CYP24A1, KCNH3, CD36, MBOAT2, MAGI2, THPO, PAM, NOP2, INHBE, ENPP2, C15orf40, DLG4, PPP1R35, DOLPP1, STUM, SH2D4B, ASGR2,
ARB2A, TBC1D22B, PMM1, TTC7A, CTNNA2, SMG9, ACAP1, ANKRD46, TARDBP, SNF8, VMO1, FBF1, TRAPPC11, SEPTIN1, TMEM132D, SPATS2L, RDM1, PALM2AKAP2, PEX26, PNLIPRP2, GIPC1, GPR87, CLDN17, ACAP3, ADRA1D,
FBN2, TNFRSF18, TUBGCP2, EGFL6, LRRTM3, NCF2, CARMIL2, MARCHF1, PCGF2, TMEM106B, SRM, SCMH1, DPP8, MYO18A, PSMB10, CCNG2, CHD5, ITPA, FAM171B, DNAJB12, SLC4A11, SELENOW, MTFR1L, MAGI3, PPP1R3C,
RASGEF1B, BNIP3, PUM2, SPIB, DKC1, NHERF4, MAFF, TBP, CDCA3, PGBDF, PIK3C2G, CATSPERZ, ARFIP2, FKBP7, UVRAG, NDUFA8, RPS6KA3, RAB12, CDK17, RASAL2, BRIP1, PADI4, WFDC9, ZFP91, KLHL41,
GDAP1L1, UBTD2, THOP1, RBM15B, FOXC1, OR10P1, MYSM1, COL19A1, MLIP, TSEN34, EIF4EBP1, TPD52L2, CALHM6, UQCC2, INSYN1, GPATCH1, ARL15, INPP4A, SEC61A1, C1orf185, HOXD12, TMPRSS11E, NOC4L, NET1, BCL2L2,
DGKE, PTGIR, KCNH7, UBR3, GLYCTK, LIPG, NTM, SKAP2, OCIAD2, FZD3, NECTIN2, KIFAP3, ZNF22, USP12, EPOP, SYNPO2L, TMEM106A, PPP3CA, RTBDN, OSTM1, GRAMD1B, SACK1D, ESPNL, LIPI, IFT70B,
KCNQ2, SMTNL1, TMEM222, DDN, ABCD2, EPB41L2, DRP2, NEURL1, TRPC6, ADAD1, KIF22, ATP6V1G2, F2RL1, TCAF2, AP1AR, GCA, FBXO34, RAD51C, HOXB1, LSM6, B4GALT6, BRAP, MPIG6B, LTK, GSG1L,
BSND, TMEM60, FOXK1, NSD3, AVIL, FYRD1, ZNF250, ITSN2, DNAJC28, RILPL2, SMAD3, DVL2, OVOS2P, SLC30A3, DNAJB5, TMEM109, TTLL1, INHA, ARHGEF2, HAPSTR1, NUDT16L1, AOC3, MORN3, CRISPLD1, RGL3,
KLK9, TMEM215, SIDT1, OTUD6A, SDHAF3, ZNF180, CHRAC1, PDE4DIP, CHRNA1, LRRC73, LOC101928761, POFUT4, ISM1, SAFB, PUSL1, FLOT1, NCAPG, SEC63, MYO1B, PDIA5, CYLD, COPG1, FXR1, ORC6, ACBD5,
SLC25A46, PAK6, FBXL19, KDM4B, GAL3ST4, CRYBB1, AKT1S1, INSM2, PGBD5, PCSK9, RGMB, RASAL3, VPS13A, KDM5C, HSPBP1, MMADHC, TSPAN15, KRT36, BLM, KCNS2, IL17A, FBXL14, SNX9, BRF1, GBP4,
TXLNB, HTRA3, FBXL7, MMP16, PLXND1, SSNA1, SUPV3L1, CUEDC1, MRPL38, TNFAIP6, ZSCAN12, VASN, PLXNA2, CER1, KCNA6, MAP4K1, MRPL21, DGKI, TTBK1, EID2, DPP10, ECHDC2, RELB, CCDC92, CMAS,
POFUT3, TRIM54, PDAP1, IL17RA, FSTL4, TTC13, FCGBP, NUMB, CNOT10, HOXA7, HMGCL, SNAP23, CPNE5, IRF2, ENC1, CSGALNACT1, DHX38, DLG1, PPT2, ASXL3, ANKRD12, RGS20, E2F8, SERP2, FIBCD1,
SPTAN1, LARS1, MIER2, CDH10, PSMG3, PLEKHA5, ICAM2, SEC11A, HPS6, PPP2R2C, CAMTA2, MOB1A, MRPS34, WDR62, CLEC4F, MDGA1, CIMAP1A, KBTBD7, FBXO21, PRR14, CFAP74, PGBD1, OTUD4, EXTL3, TSPAN14,
RANBP9, CNOT1, TSGA10IP, FANCG, GCC2, MFAP4, TM9SF3, HMGCLL1, NWD2, SPATA2L, ARHGAP20, VPS13B, ZNF668, HOXC12, NETO2, KLHL6, SYNJ2, HAUS5, CDH19, NOAZFP, CRACR2B, MAP3K10, LOC100129520, LIMD2, EDN2,
CETN1, PLA2G4B

Low expression (775):
LOC730159 IZUMO1 EXOSC1 HPSE2 MMP28 SERPINB2 TULP4 RTL4 PRSS45P PHGDH YDJC GSDME CD81 TPH2 OR6S1 ZNF496 ADCY8 PBX1 EPGN TRAPPC3L ODAD2 TMEM247 MCM6 GAREM2 ANXA2
TMX1 KCNJ13 MEIOC SLC18A1 TBKBP1 USP50 OR1N2 SEMA3B PEG3 TSHB LCN9 SLC23A3 DHX35 GRB10 MAD1L1 PDE9A SPMIP9 AMIGO2 C19orf38 SHISAL1 DGKA HEPACAM ATP11A DNASE1 PCDHB1
KRT16 LEP C1QL2 CGRRF1 IRF6 PACS2 WSCD1 GPR161 NEU4 FLNA RHOF PRRC2C CHCHD2 RYR3 KLKB1 GPAT4 ABCA9 SOX10 IGFBP3 CFDP1 CERS2 MAP1B SEMA6D LRIG1 MOB3A
RPN2 METTL26 ANKRD1 CLOCK TSPAN2 HNRNPH1 SELENBP1 ZNF219 MAP3K4 DENND5A ADAM30 CYP7A1 ADAMTS1 BCAS1 COL4A5 DHRS1 NFE2L3 INPP5B HOPX CRELD1 GLTP EMC9 B4GALT4 OR4C3 NIPSNAP1
TRPM3 CHST2 GDPD5 STXBP3 ADGRV1 TUBB3 RCBTB2 TRHR PACSIN2 BTG1 BOLL CD99L2 SCYL1 PNMA8B AMN ID1 CD44 SCML4 ARHGEF10 CLDND2 PBLD NR4A2 TPPP3 CDH2 GPC4
CANX CRTC3 DPYSL3 OSBPL9 ARPC1B NDRG1 PITPNM1 RET HBEGF CRY1 RASGRP3 EMP1 SLC67A1 ECE2 GFRA1 BCAN NOP56 MKRN1 TFPI2 RAB11A IZUMO3 RHOBTB3 ADRA2B GK MR1
NFYC CORO1C VEGFD TRAP1 TMEM163 NDUFS8 PARVG IGDCC4 S100A16 PROM1 CAPN13 GLIPR2 LGMN SLC35A4 TMEM225 CCT4 CCDC6 RGS3 MBP RPL14 ZDHHC3 ST3GAL1 PI4K2B SMIM20 NDUFS1
RAD21 C16orf96 CEP70 CST6 SDAD1 CD248 PLEKHB2 SEMA4G GADD45G NTS NCOA4 SURF1 AGPAT3 DOCK6 TECR UQCRFS1 SPAST FNTA PLXDC2 TGFB3 PSMC2 GATM OLIG1 CLDN1 RPSA
TACR3 SPOCK2 GRIN2D QRICH2 POLR2M ELOVL6 PGLYRP2 SQSTM1 MGRN1 RIC8A INSIG1 JUP BMP2K TAS2R31 ATP5PF ZNF689 UMPS ITGB6 PIGP RCN2 SLC6A12 CCNK MAG SQLE PLEKHH1
C4orf51 SLC22A6 GDF11 TMPRSS12 FTCD GLRA2 CA2 DEGS1 GRIK1 UGT8 UBE2L3 MTSS2 OSR2 ELAVL3 MAGEL2 MALL RPS27A ELMOD3 SLC6A15 CNPY1 PLEKHG3 PTDSS2 TPST1 PLP1 C11orf96
NELL1 BCAP31 MRPL20 C6orf118 SERPINB1 AMY2B ANK1 OAZ1 C1orf56 WDR86 TPRA1 SPON1 CDH24 IRX4 DNAJC18 ALDH5A1 ILK SOS2 SLC6A4 DAAM2 C19orf18 CLDN2 TTYH2 SDR39U1 MDC1
DIP2A CLASP2 ARRDC3 LMO1 HDAC11 ALDH1A2 PLA2G12A DUSP11 RAB21 MAGED2 CRYAB SLC35A5 UTRN ABCD3 SRSF2 IGF2 UCKL1 FRMD4B MTRR NIPAL4 ARHGEF17 B3GALT5 ANO6 ENDOD1 FASTK
IL13RA2 GKAP1 PCSK6 SLC38A4 KLHL22 ANKRD65 SLC25A17 BSG ZNRD2 DBNDD2 TMEM184B TSHZ1 ABCB10 PICK1 CMTM5 FH IRAG1 SERPINH1 MOSPD1 NCS1 SLC17A6 SPTSSA CD63 GEN1 CBLIF
SLCO3A1 CCN2 OPTN CCP110 MAPRE3 NGFR FBXW2 EPB41L3 BBS10 GPR137 MYBL1 ATP5F1C SLC15A3 CHORDC1 TMEM242 METTL2A NUP133 PIK3CA NRSN2 PRKAR1A CSRP1 ARMH3 GRINA HSD17B12 STARD5
FGFR1 GSK3B SEC61G MAP2K6 RPL17 POP4 CKLF RER1 CUZD1 PMP22 FASTKD2 CFAP65 MOBP SIRT2 RNASET2 MAJIN ZNF502 OPALIN ALDOC BRCA2 ALDH2 STX3 SUCLA2 QDPR ZEB1
ANXA9 RDH11 PNPO RPL4 SPAG1 GAS2 BCL2L1 ORAI1 CIDEA HIPK1 GHR CA14 NECTIN4 TIMP4 SAXO5 KCNQ4 AMPD3 A2M SLC4A8 ZC3H12C QKI ITSN1 MOG TNFSF15 GOLGA7
FASN STOM TMEM38B TAS2R42 HS6ST2 KCNJ10 MAP7D1 ISCA2 CTPS1 RABAC1 ABHD4 RND3 IL17RB SVOPL MSMO1 NSF COLEC11 PIK3R3 NDRG2 CDS2 KLHL5 MAST2 CASP4 KIDINS220 MTRFR
BAIAP3 NBAS PRDM5 ZBTB14 PCBP3 UNC5B MNS1 TUBAL3 TCF25 MPDU1 RBM14 BET1 CTSV RALGDS TPT1 SERPINB8 RAP1GAP NACA LAMP1 AGAP1 RASGRF1 ATP2B3 EDIL3 NPHS1 SLC13A2
HEATR5B IL15RA NIPSNAP2 FGFR2 SLC36A4 GAS6 PLAC8 PRR18 ITM2B COPB2 ACTA2 TCF7L2 EPHB1 LRP2 UPF1 TOB1 AP2A1 USP40 HADH FXYD3 HOXA2 TSHR ITGB1BP1 SOX13 GARS1
PON3 PELP1 PAGR1 SLC6A13 UNC80 PCP4 FUNDC2 MTMR4 PRPS1L1 SLC39A7 RORC TBCD C1orf162 PAIP2B SLC4A4 LEFTY2 TMEM63A NUDT7 KRT81 RNF13 KCTD9 ANKH PCGF5 MAGEB1 HMGA1
PLCD1 PSMB11 SPG7 PCNX4 CPA6 ANKRD34B MEN1 RPL8 UNC119 KIAA0930 PBRM1 SLC38A1 GREM1 SRPRA CNN3 CRYZL1 PNKD MAN2B2 RPL7A DEF8 GPX3 PREX2 CHCHD10 CLPTM1 ECI2
TCF12 CDC25C RTL8B ATP2C2 SHISA6 ANKUB1 CLIC4 TRIM59 GYS2 UNC93A PIGQ IL4I1 HECTD4 PLOD1 AK3 RPL15 SCARB1 DENND2B DMRTA1 HTR2C ANKRD55 ATP10B PDGFRB NOL7 REG3G
GFUS DCP1B CHEK2 RWDD2A RGS5 DCLK2 ATAD3A MUSTN1 TRABD WSB1 RBM4 IGSF21 TAS1R3 OCM SLC4A7 KRT8 ASPA SFXN1 ST8SIA4 LGALS1 HGH1 AGTR2 CLEC12A CNN1 SGCD
SMAD7 UBD PPM1N GNAT1 GRK1 ZBTB20 GTF2IRD1 VDAC3 PCDHGC4 DNAJC24 RAMP2 LAG3 MYO1G RPS15A EPS15L1 ZKSCAN1 RAB34 TRPC7 MARVELD3 PAIP2 GJC3 CTNNA3 CHN2 PLA2G4A HDAC2
MAP4K4 RASA1 CDK5RAP1 MORF4L1 PHC3 HPF1 SREBF1 DDX24 SLC34A3 CTSC IDUA TUBA3E IQCF1 STK32A SNX20 RANBP6 MYBBP1A COPE CNIH3 DCAF11 ERGIC2 GRAMD2B KIF2A DNAJA3 SLC29A1
GSN SCN9A STEAP2 ATP6V0B GFAP RRP1B MAGEB5 SLC9A7 ZIC3 GALR1 HIGD1C LIMK2 SCRIB SERINC1 SLC44A1 MARCHF7 TXNRD1 NPC1 PSAPL1 FABP4 PREPL STEAP4 SLC4A2 INPP4B ACHE
VTN GP1BB RIIAD1 PDE1C CHMP6 TBC1D4 DYNLT5 ENTREP1 CSF1 TLE2 GOT2 CEP128 RAVER1 TSG101 PRC1 LCN2 BCAT1 HSPH1 GALNT17 EHHADH TBC1D9B CRYBG3 PRSS38 PAFAH1B3 ZNF717
DARS1 CTHRC1 CRB1 HLA-DQA1 MRPS7 SLC20A2 ISOC1 SLC25A3 LRPPRC NAT8B PIK3C2B LRSAM1 PLA2G7 APBA1 VIPAS39 OPRK1 RPL6 ZCCHC12 SLC35G2 COL6A1 ATP6V1C1 RFX6 PIPOX WDR27 HTR1B
DDR2 PELO HDAC8 PICALM PSMA6 DMAC2 MKLN1 JUN ICE2 HOXB13 MLST8 STPG4 ZNF182 GSTP1 RPS24 N4BP2 EPB41L1 ASCL1 AP1M2 ARID4B ITGA2 CD9 RPL13 TMEM9 LPAR1
ZNF667 EEF1E1 EDEM1 DRD5 TATDN2 RGS17 WDR1 CACNA2D2 STX7 FAM120B ITIH3 APOOL NAE1 ASTL C1orf146 FAM90A1 CHFR NUB1 PPP1R16A RPS11 RAB22A TPO PAK2 WWOX ABCC2
ARHGAP6 RAB31 HNRNPC ING5 CARHSP1 CLPSL2 NR1H4 ABHD15 MID2 SLC40A1 FZD8 LGALS8 SC5D FAM76B UBFD1 CDH13 SRD5A1 CYP2J2 BCAR1 ADAP2 NGDN MTO1 DPYSL5 SLAIN2 TMEM186
